# Hydrocephalus

Organism: Homo sapiens
Source: Harmonizome dataset DISEASES Text-mining Gene-Disease Association Evidence Scores 2025
Set type: disease
Association: gene-disease associations from automated text-mining of biomedical literature
Measurement: association by text-mining

A cerebral degeneration characterized by an abnormal accumulation of cerebrospinal fluid in the ventricles of the brain, leading to progressive enlargement of the head. (Human Disease Ontology, DOID_10908)

Genes (1296):
L1CAM FOXJ1 GFAP CCDC88C HYDIN IFT88 MPDZ SPAG6 APP SHH MCIDAS NF1 SYP NES ALB NEFL ARL13B GMNC OLIG2 CFAP43 LNX1 SLC12A2 CCDC39 DNAH5 AQP1
CRP APOE POMT1 PLAT POMT2 S100B CEP290 DNAI1 RBFOX3 NAPA OFD1 DNAI2 POMGNT1 DAG1 ENO2 CCNO MAPT CFAP221 TMEM67 AIF1 IL6 AFP DNAH11 SPEF2 AP1S2
AVP CFAP54 KIF3A MTOR CEP164 RSPH9 RSPH4A IDH1 CC2D2A NF2 DNALI1 FKTN TP53 IL1B CELSR2 F2 DNAAF1 KIF7 TGFB1 POMC TNF TSC2 CCDC40 MBP SNCA
FOXC1 MMACHC SLC6A3 TRIM71 PTCH1 RFX3 RPGRIP1L B3GALNT2 VANGL2 SERPINE2 IFT172 F3 TMEM216 DNAAF4 FGFR3 FKRP BRAF CFAP52 KIAA1549 PIK3R2 SPAG17 DNAH9 CD4 DNAAF2 SMARCB1
DNAAF3 PAX6 PACRG BBS4 CTNNB1 IFT20 IGF1 NRCAM PIK3CA PRL MYO9A IDUA IFNG RFX2 TSC1 AKT3 DCX BDNF FGFR2 AKT1 PTPRQ BBS1 PTEN DNAAF5 STK39
POMGNT2 CFAP298 GLI3 DPCD RFX4 RSPH3 NPHP1 PXDN PXDNL FLNA MKS1 ATRX HYLS1 IFT52 TTR EMX1 IL10 RSPH1 CELSR3 CWH43 PTGDS EML1 MGMT FGF2 TARDBP
PKD2 ACTB IFT46 H3-3A RXYLT1 LPAR1 OTX2 CCND2 EGFR NPHP4 INVS INS MTHFR CEP83 TTC21B COL4A1 DLG5 PLG C1D CELSR1 TUBA1A AK8 LRG1 PKD1 SUFU
CKM TJP1 GAPDH CNTLN IDS CKB ZMYND10 STK36 CKMT2 CRCP CKMT1B AHI1 CCP110 FN1 DRC4 ZIC2 ACE CD8A IFT80 SNX27 FGFR1 DVL1 HGFAC MMP9 ITK
NFIX CD68 SMO H3-3B NGF IDH2 SOX2 PDGFRA IFT57 EGF JHY SIX3 PCNT ULK4 CCL2 CDH17 DRC2 IFT27 PIK3CG TLR4 FGF8 CASP3 BBS2 KIDINS220 DNAH8
NME7 AK7 PIK3CD GLI1 DAW1 DNAH1 VANGL1 KIF27 PIK3CB GLI2 NFIA NCAM1 CCDC85C RELN CFAP53 CEP120 CD34 TCTN2 KIAA0586 KIF19 TCIRG1 NME8 MTR SMARCC1 ACHE
ERMARD B9D2 FANCB ARFGEF2 BCHE TRPV4 CXCL8 IL1A PSEN1 CFAP300 SLC4A10 H3C2 SFMBT1 MYC NME5 H3C12 NAT14 DRC3 ALPP MOG NEFH DNAH2 GPT CFAP44 KIF3B
B9D1 DNAH14 RFX1 CDH2 IFT81 ZIC4 BBS7 JAM3 WDR81 RAB8A MRS2 RPGR NFASC CFAP61 BBS9 C2CD3 CLDN5 ZIC3 CLCN7 B3GLCT DYNC2H1 IFT140 GPSM2 AQP7 CBY1
CFAP69 PAFAH1B1 EPO SNX10 MYCN POMK IL2 PTPRC KCNJ10 FGF4 LPAR3 OCLN GLDC FBF1 MAP2 PRICKLE1 PRICKLE2 FGF17 F7 FGF10 TERT GDNF SOX10 SLC12A7 WNT1
DNAH7 SLC1A3 BCL11B AQP9 DLG4 FGF18 ANK2 BBS5 CXCL10 FABP7 FGF5 EMX2 FGF16 MMADHC FGF9 WDR62 CHL1 TUBB3 FGF20 PANX1 WDR19 FGF3 NPHP3 IQCB1 FGF7
IFT74 PDGFRB SLC12A6 HMOX1 FGF6 SSTR3 FGF22 DNAH12 MYH14 CEP89 CFAP70 CETN2 IL4 TBR1 CDKN2A BMP4 BBS12 AGRN DYNC1H1 ZIC1 KIF6 PRICKLE3 RAB3IP DRC1 GNRH1
E2F5 ENKUR CFAP206 SPEF1 FOSB NRGN PRICKLE4 ASPM MSX2 ADCY3 ARL3 RHOA PARD3 KIF17 ARID1B CFAP45 PTPN11 ALK ADA C9orf72 PIH1D1 EDN1 CNP CALB1 IFT54
CCDC85A PSEN2 CALM3 LMBRD1 PITX2 CRPPA PIH1D2 BIN1 CD99 DMD SCLT1 OSTM1 TCTN1 SMAD9 DUSP16 LPAR6 TCTN3 CRB2 DCN ARSB PDGFB DES CCL3 MECP2 SHOC2
F11R HP PECAM1 HIF1A KIT BBS10 CDC42 TMEM231 FZD3 CEP97 BACE1 WDR35 FGF13 IL18 CALML5 ERBB2 RASA1 SDCCAG8 SST PKD1L1 FMR1 SPAG16 GJA1 ADGRG1 CALML3
EZR CALML6 CALML4 GLB1 LPAR2 CNTNAP2 NFIC TREM2 WDR93 FLVCR2 H3-5 H3C13 DRC5 CHI3L1 NTRK1 PVALB SLC1A2 JUN GAD1 SRGAP3 CNTN2 CHD7 IFNA1 IFT22 EFHC1
NEK1 SERPINC1 SPAG1 H3-4 ACVR1 CUX1 GSK3B GPR161 BCAN DYNC1I2 B4GAT1 IFT122 MNS1 ATP4A GH1 CSF3 HSPG2 CSF2 CPLANE1 OXT NRAS LAMA2 FOXG1 MAPK3 CD99L2
ATP12A EOMES NPPA RND3 NUMBL CD163 COL4A2 PIK3C3 GDF7 CEP135 USP18 TH TGFB2 DCDC2 EFNB1 IL17A MEIG1 CSF1R MYB CEP63 PCM1 DNAH17 NEK8 TULP3 SUMF1
STAT3 RHEB ICAM1 CCDC78 IFNB1 SASS6 DRC7 KIF9 MCHR1 CLU MAP2K1 NTRK2 KIF26A CCL4 SMN2 SMN1 NAGLU RPGRIP1 C11orf65 P4HB SRC PATJ STK24 TMEM237 CCL5
SMARCA4 VWF PPP2R5D DVL2 PAX2 PAX3 PRNP RDX AMPH SLC4A5 ATP1A3 FANCC FUS PLEKHM1 FOXP2 DEPDC5 DEUP1 CRTAP H3C3 TTBK2 AGBL5 KIFAP3 RTTN PHC3 TUBB2B
ISLR2 MSX1 CFAP58 LRP1 CD19 OCRL TEKT1 CDH1 MTRR GMPPB PTK7 ITGAM CFAP47 NFKB1 ADD3 SPP1 KCNJ13 TLR2 VPS35 BCL2 SOX3 CCDC85B MIP SOCS4 STAT1
PRKN NLRP3 ANK3 NUMB LRRC56 LGI1 LAMB1 IFT43 HTT CEP131 CEP152 NTSR1 VTN SOX9 CCND1 AQP5 TTLL6 VCAM1 IGFBP3 NOTCH3 NFIB FOXC2 SATB2 SCRIB CALB2
DYNC2LI1 OPHN1 GNAQ PRKACB TUBG1 CFAP65 GRIN2B NEK9 HESX1 RHO EZHIP ALMS1 PRKACG PRKACA LEFTY2 FZD9 TBL1X PTPN20 FOXF1 SOD1 LPAR4 LPAR5 LRP2 AQP2 ANKRD6
CEP41 ALX4 CA2 NEUROG2 SRGAP2 KRAS COL1A2 CDH5 MMUT CDKL5 LRRC23 CXCL1 NIN IHH VIM SERPINA3 CA4 RPAP3 TAC1 ADAM10 SLC12A5 CCDC63 CCM2 ENPP2 SLC4A2
ATOH1 HTR6 MAF LARGE1 FOLR1 AFDN GALC KRIT1 IL13 DNAJB13 ABCC8 C3 DNAH10 PTPRZ1 ST8SIA4 ADD1 NKX2-1 CASP1 CP PKHD1 CEP19 IFNA2 CRB3 UCHL1 SEC24D
INTU CD274 RAB11A MYD88 C16orf95 E2F4 RABIF GSN SOS1 CETN1 KCNA3 FANCG LLGL1 TGFB3 TRIM8 MAOB IL13RA2 SYN1 NEFM NCAN PIK3C2A GRN PLP1 BBIP1 CHIT1
TGFBR2 PRDX2 GNAS CXCL9 FREM1 ZCCHC8 KRT7 SGSH HES5 CNTN6 HCRT CHAT TUBB4A DLL1 DISC1 MAG ENG NKX2-2 YAP1 MME NPY RAB23 CREB1 PLK4 HRAS
NDE1 DYNLL2 KATNAL2 SORL1 DNTT LZTR1 IFT38 KDR RSPH6A STXBP1 OXSR1 FANCA DPM3 F2R CCL11 DSCAM CA1 CDK5 RELA PTPRS NPFF ERVW-1 CDK5RAP2 ATXN1L CDKN1C
SCN1A VLDLR CXCL12 NRXN1 SOX1 LCN2 INPP5B MPO NOG GAD2 LEP CEACAM5 ODF2 POC5 CHGA DYNLL1 NODAL CEP170 MCPH1 WDPCP IGF2 VCL HGF HMGB1 ATP1A2
IGLON5 DVL3 INPP5E CCDC146 BICD2 TEKT2 NEUROD1 MSN CROCC SALL4 SLC2A1 FBN1 CSH2 CSF1 TBC1D32 IFNA17 GMDS PTGS2 TFRC AVPR2 RET TTC29 TUB H3C6 PDCD10
FIG4 CEP162 REN PTH TGFBR1 CD44 DAAM1 NOTCH1 NOTCH2 PNMA2 MSI1 RUVBL1 CSH1 SCN2A TBC1D7 POU5F1 FMN2 IFNAR1 IFNA4 TRPM4 NEO1 SMAD2 VAC14 HSP90AA1 GJB2
NPPC ISG15 AQP11 EPHA1 LYVE1 IFNA5 CDK4 KBTBD4 CYCS TIMP1 KITLG ESX1 IFNA7 DPP6 IFNA10 IFNA16 IFNA14 IFNA21 IFNA6 ACTG1 IFNA8 CDC20B PROM1 GAP43 IFNA13
COMT AQP8 TMEM11 ARMC9 LRRK2 ASCL1 SCIN SERPINE1 SPG11 CACNA1A ATM ALDH7A1 PICALM KIF5C CYREN KLF4 GH2 NPRL3 CBS FOS GRIN2A MFSD2A LOX FYN HSPA4
NRXN2 HPX TUBB2A MMP2 COL1A1 DRD2 EDNRB DNAH6 NTRK3 ELAVL3 SEMA3A ACE2 RICTOR DBH ESR1 CFTR AGER FLVCR1 SLIT3 CEP104 CX3CR1 TWIST1 NTF3 TOGARAM1 CXCR4
FUZ SALL1 PCNA FLNB ERV3-1 ADD2 BMP2 CFAP161 SEZ6L2 SHANK3 VSNL1 CHD8 PDE6D DYNLRB2 GHRH STARD13 CSPP1 GUSB ERVFRD-1 MTHFD1 NECTIN1 KRT20 PKD2L1 FANCD2 MMAA
SNTA1 PTCH2 WNT5A TMEM119 MRC1 JAG1 TCHP ARSA TLR3 KIF2A SYNGAP1 SNPH CD276 MAP2K2 RPTOR GPT2 AGT P2RY12 HSP90AB1 NOTCH2NLA CFC1 PGR CDON GRIA1 CST3
FZD6 SNAP25 CTLA4 MYH9 TEK SLC9A1 FCGR3A DOLK PRKD1 TCF12 CFAP57 KCNG4 DHCR7 NOS3 EN2 ROBO1 DPP10 MEN1 RUVBL2 KCTD13 CNTF FCGR3B WNT3A TMTC1 PPARG
IL5 FANCL COL18A1 STIL VPS25 TRH ANK1 STRADA GRHL3 CXCL13 MAOA KMT2D IL15 EXOC5 ADAMTS20 CLDN7 SLC4A7 ARL13A TUBB LRRC46 SMAD4 KATNAL1 BRCA2 MYO5A RPS6KB1
IL1RN NRP1 LRP5 MYOD1 FOXA2 PHF10 GBX2 TNFSF11 DRC10 TP73 SYN2 ADAMTSL2 AGBL4 ACVRL1 IL1R1 NEUROG1 FAT4 TNFRSF1A SPRED1 ISL1 SLC12A4 POTEF HEPACAM CCDC28B TSKU
APOA1 SLCO6A1 GJB6 SMAD3 MYCBPAP TMEM253 CLDN1 IGF1R DHFR LTA F8 CCNL2 PDGFA TBP QKI ANKS1A SLCO2A1 BLVRA DARS1 FERMT3 TSEN54 CX3CL1 NKRF TGIF1 LGALS4
INA LEFTY1 CYS1 SEPTIN2 CXCL11 RABL2A CPLANE2 SLX4 TMEM269 SELE ALDH1L1 ELN NR2E1 SPAST RCVRN GNA11 ABCA7 SERPINF1 SLC48A1 YWHAQ CBY3 INPPL1 KIF1A MDM2 CD79A
DNAH3 FURIN CTSD AP4E1 LHX1 ARHGAP1 SBSN TNFRSF8 FOXH1 COL2A1 GRID2 LMX1A TMEM138 CDK6 BMPR1A EGFLAM SRY EN1 TXN PANK2 PHGDH RND2 DRC9 CEP350 KANK1
CDKN2B IQUB DCTN1 TUBA8 CPT2 TTC21A CANX EWSR1 ZNF678 IKBKB AQP3 TRIM32 TBX19 FKBP10 MAN2B1 CRH TXNDC9 CARD9 DAND5 TSEN34 BAX RPS6 HDAC6 DYNLT1 NEUROD2
GCDH HDAC9 SCARB2 PRRT2 SYT1 EDNRA CA14 SAMD9 EFNB2 LGALS3 MYOG POLG KDM6A RUNX2 ENTPD2 ABL1 ALDH1A2 DMBX1 TRAPPC12 VEGFC VIP CCR2 GDI1 IGSF5 HOXD13
WT1 ROBO3 SERPINB3 PSAP ASPA PTPRU LAMP1 PORCN SYN3 SLIT2 FRAS1 EHD1 ADAMTS9 KIF24 SLC46A1 HS2ST1 SPATA7 CASK TTC8 TG IFITM5 LIN28A THY1 BMP1 DLK1
GCG APLP1 FOXP1 EIF4EBP1 ZBTB18 ROS1 PARK7 IL16 DZIP1 WNK1 LBR ACAN PRF1 RRAS2 IL7 PPP1CB LRP6 AP4B1 AXIN2 EZH2 CCDC57 NPRL2 MMP3 PHF1 ITPK1
DPYSL5 BMP7 CAMSAP3 GABRB3 GPNMB RTN4R P3H1 ADCY8 NANS CDK10 SLC22A17 TBX6 BANF1 VCP SLC20A2 SMOC2 GALNS ABCD4 RFWD3 FASLG FANCE KIAA0753 PTBP1 ITGB1 CNTRL
GRIN1 NSD1 AKAP4 HPRT1 PLAC1 TGFA TLR9 SPTAN1 CTNND1 DLX5 NGFR NLGN1 ADCYAP1 MAMLD1 APOB PFN1 SLC39A4 RNASEH2B PLOD1 GLIS2 SDF4 NEU2 DHFR2 ATP7A KCNA1
SZT2 SMAD6 SPARC SIRT1 BRCA1 DYNLT3 RNASEH2C CDH20 TMPPE CNTN4 SV2A TTN DICER1 NLGN3 BCL6 GRM5 KISS1 LIF CCL20 SERPINA1 EPRS1
